# phosphatidylcholine metabolic process

Organism: Caenorhabditis elegans
Source: Gene Ontology annotations
Aspect: biological process
Evidence codes: IBA biological aspect of ancestor; IEA electronic annotation

The chemical reactions and pathways involving phosphatidylcholines, any of a class of glycerophospholipids in which the phosphatidyl group is esterified to the hydroxyl group of choline. They are important constituents of cell membranes.

Genes annotated directly (3):
- nte-2 (Putative patatin-like phospholipase domain-containing protein M110.7): involved in, IEA
- nte-1 (Patatin-like phospholipase domain-containing protein ZK370.4): involved in, IEA
- Y69A2AL.2 (Phospholipase A2): involved in, IBA

Further genes annotated to more specific terms (12):
cka-1, cka-2, ckb-1, ckb-2, ckb-3, ckb-4, ipla-1, mboa-6, pcyt-1, pmt-1, pmt-2, Y18H1A.11

Identifier: GO:0046470
Synonyms: phosphatidylcholine metabolism
Parent terms: is a glycerophospholipid metabolic process
Child terms with annotated genes: phosphatidylcholine biosynthetic process (11); phosphatidylcholine catabolic process (1); phosphatidylethanolamine acyl-chain remodeling (1)
